microRNA set: Stxbp1
Species: Mus musculus
Database: miEAA, NPInter mature

microRNAs (1):
- mmu-miR-96-5p
